chondrocyte differentiation (GO:0002062)
Danio rerio, FishEnrichr library GO Biological Process 2018

Set type: genes annotated to a Gene Ontology biological process

Genes (10):
creb3l2, gfpt1, gnptab, hcfc1b, runx2b, runx3, sox9a, sox9b, tmem165, wnt5b
